Breast_Wang05_410genes_up_BT-BAF57cells
Homo sapiens, GeneSigDB

Genes up-regulated in BT-BAF57 cells using Affymetrix high-density expression arrays

Tissue: Breast
Study organism: Human
Platform: Affymetrix human genome U133 (HG-U133A and HG-133B)
Source paper: PMID 16135788, Table131

Genes (282):
TOX2 CYLD AC104698.1 VLDLR SERPINB4 FKBP7 ITM2A IFIT3 ITGB5 KRCC1 PGM2L1 SERPINB3 RARRES1 SLC44A1 RNF144A BMPR2 IFIT2 NEXN AC004917.1 COL6A3 ATP8B1 ADD2 CASK RP11-16M8.2 STON2
GSX2 LIMA1 ABCA1 ALDH1L2 SPOCK1 MGP ANOS1 AKIRIN2 BCAM CD24P4 GALNT12 GATA3 GJB2 IRS1 FBLIM1 GAS5 PRG4 PLAT SPOCD1 SNX18 BCAT1 MFF RP11-147I3.1 DAB2 SULF1
IQGAP2 MYOCD SIPA1L2 PRRX2 FAP LPCAT2 CD200 CFI ZNF703 KLHDC7B ITGA2 ROR1 CA12 CA4 PRSS35 NTRK2 HS6ST2 BTD HOXB7 FNDC1 MAP1B HIPK3 TCIM IER5L AL354993.1
KIZ INHBB DSG2 EEIG1 S1PR3 CADM1 ATL3 ABTB3 PCDH10 RAB27A DACH1 CD55 PLSCR4 HMCN1 MAN2A1 CGNL1 MCC MRPL30 ANTXR1 DENND2B C1S SLC22A17 CALD1 GABBR2 ACAN
SERPINB7 AMIGO2 IL1R1 GLIPR2 NID2 TNFRSF19 MYLK COPS8 DPYSL3 GSN CEMIP2 FN1 COL3A1 KLF7 SYNE3 PCYOX1 PPP1R3B CLEC2B PARVA SIPA1L1 SAMD5 DLL1 JCAD GULP1 RHOJ
IPMK BOC SEL1L3 CTHRC1 FOXO1 ME1 PTPN13 TCEAL9 H2BC7 CHI3L1 OXTR EFCAB13 TGFBR1 SMIM14 IGFBP5 MKX IL13RA1 LNPK MAFB JAG1 AC026703.1 GRB10 PLXND1 HOXB5 NEGR1
NUCB1 ZNF711 CPE TMEM108 COL1A1 PLP1 TGFB2 RNASE4 RP5-892G19.1 PLEKHG4B MARCKS STEAP1 GABRA2 PRR5L NIPSNAP3A MCF2L2 PRRX1 HS3ST3B1 KRT18 TAGLN MMP2 FIBCD1 FZD1 ZNF521 SRPX
FRY PLD3 SBSPON DCN FHL2 STOM MFAP5 CYBRD1 ATP10D SULF2 COL15A1 DIO2 PCDHB10 HEG1 POSTN NID1 TRIB2 LUM RBMS1 EPAS1 ACTA2 PROS1 GNG2 SMTN KLRC1
NUPR1 MAN1C1 UNC5B COL5A1 NAP1L3 IGFBP6 MYL9 IGFBP4 GHR RTN1 SPTLC3 ATXN1 BICD1 CFH HOXB6 SLC60A2 TGFBI PERP NRIP1 TLE3 MAP3K8 WT1 PCDHB14 ATP11C TLL2
MAP3K4 CBLB PLCB1 DPYD WARS1 EDIL3 TDO2 KCNC4 RHOBTB3 SDC2 COL12A1 MATN2 TIMP2 LPP ATP9A SOCS2 CD109 TES DIRAS1 RPL37 TGFB1 BEX3 FLRT3 TBX18 FBXO32
ERI1 FRAS1 DLX6 TCEAL8 VCAN LRRFIP1 AC107021.1 LMCD1 SOCS3 BACE2 DACT1 SLC12A8 PLAG1 PTX3 LIMS3 JDP2 AVIL TXNIP LIFR NLGN4X VAT1L PTGFRN RASGRF2 CTDSP2 TPBG
COL8A1 STRBP PMP22 PAWR F2R CFHR1 DIP2B
